GO term: glycyl-tRNA aminoacylation
Species: Arabidopsis thaliana
Database: Gene Ontology annotations
Description: The process of coupling glycine to glycyl-tRNA, catalyzed by glycyl-tRNA synthetase. The glycyll-tRNA synthetase is a class-II synthetase. The activated amino acid is transferred to the 3'-OH group of a glycine-accepting tRNA.
Identifier: GO:0006426
Parent terms: is a tRNA aminoacylation for protein translation
Child terms with annotated genes: mitochondrial glycyl-tRNA aminoacylation (2)
Aspect: biological process
Evidence codes: IEA electronic annotation; ISS sequence or structural similarity

Genes annotated directly (3):
- AT1G29870 (tRNA synthetase class II (G, H, P and S) family protein): involved in, IEA
- EDD1 (glycine-tRNA ligase): acts upstream of or within, ISS PMID:9707529 | involved in, IEA
- AT1G29880 (glycyl-tRNA synthetase / glycine-tRNA ligase): involved in, IEA
